DrugBank Drug Targets
Organism: Homo sapiens
Source: Harmonizome
Sets of proteins targeted by drugs by manual literature curation

+/-METHYL 4-(AMINOIMINOMETHYL)-BETA-[3- INH (AMINOIMINO)PHENYL]BENZENE PENTANOATE: PRSS1
Morpholine-4-Carboxylic Acid (1-(3-Benzenesulfonyl-1-Phenethylallylcarbamoyl)-3-Methylbutyl)-Amide: CTSS
2-[5-Methanesulfonylamino-2-(4-Aminophenyl)-6-Oxo-1,6-Dihydro-1-Pyrimidinyl]-N-(3,3,3-Trifluoro-1-Isopropyl-2-Oxopropyl)Acetamide: CELA1
Cytidine-5'-Monophosphate-5-N-Acetylneuraminic Acid: CMAS
3-(HYDROXY-PHENYL-PHOSPHINOYLOXY)-8-METHYL-8-AZA-BICYCLO[3.2.1]OCTANE-2-CARBOXYLIC ACID METHYL ESTER: IGHG2
9-Hydroxy-8-Methoxy-6-Nitro-Phenanthrol[3,4-D][1,3]Dioxole-5-Carboxylic Acid: PLA2G2E
(5S)-4,5-difluoro-6-[(2-fluoro-4-iodophenyl)imino]-N-(2-hydroxyethoxy)cyclohexa-1,3-diene-1-carboxamide: MAP2K1
(1-HYDROXYDODECANE-1,1-DIYL)BIS(PHOSPHONIC ACID): GGPS1
1-(3,5-DICHLOROPHENYL)-5-METHYL-1H-1,2,4-TRIAZOLE-3-CARBOXYLIC ACID: CCNA2
N-Dodecyl-N,N-Dimethyl-3-Ammonio-1-Propanesulfonate: IGF1, MAOB
3(R)-METHYLCARBAMOYL-7-SULFOAMINO-3,4-DIHYDRO-1H-ISOQUINOLINE-2-CARBOXYLIC ACID TERT-BUTYL ESTER: PTPN1
Gamma-Glutamyl[S-(2-Iodobenzyl)Cysteinyl]Glycine: GSTM4, PDE5A, PDE9A
2-{4-[4-(4-Chloro-Phenoxy)-Benzenesulfonyl]-Tetrahydro-Pyran-4-Yl}-N-Hydroxy-Acetamide: MMP13
Interferon beta-1a: IFNAR1, IFNAR2
N-HYDROXY-2(R)-[[(4-METHOXYPHENYL)SULFONYL](3-PICOLYL)AMINO]-3-METHYLBUTANAMIDE HYDROCHLORIDE: MMP1, MMP12
(S)-5-(4-Benzyloxy-Phenyl)-4-(7-Phenyl-Heptanoylamino)-Pentanoic Acid: PLA2G2A
4-BROMO-3-(CARBOXYMETHOXY)-5-(4-HYDROXYPHENYL)THIOPHENE-2-CARBOXYLIC ACID: PTPN1
N-phenyl-1H-pyrrolo[2,3-b]pyridin-3-amine: PIM1
3-[(4-AMINO-1-TERT-BUTYL-1H-PYRAZOLO[3,4-D]PYRIMIDIN-3-YL)METHYL]PHENOL: AR
[5-AMINO-1-(4-FLUOROPHENYL)-1H-PYRAZOL-4-YL][3-(PIPERIDIN-4-YLOXY)PHENYL]METHANONE: MAPK14
  A pyrazole that has formula C21H21FN4O2. (Chemical Entities of Biological Interest Ontology, CHEBI_45007)
2-{[(1R,2S)-2-aminocyclohexyl]amino}-4-[(3-methylphenyl)amino]pyrimidine-5-carboxamide: SYK
(2R)-2-({9-(1-methylethyl)-6-[(4-pyridin-2-ylbenzyl)amino]-9H-purin-2-yl}amino)butan-1-ol: CCNA2
4-CHLORO-6-(4-{4-[4-(METHYLSULFONYL)BENZYL]PIPERAZIN-1-YL}-1H-PYRAZOL-5-YL)BENZENE-1,3-DIOL: HSP90AA1
2-methyl-3,5,7,8-tetrahydro-4H-thiopyrano[4,3-d]pyrimidin-4-one: PARP3
4-(2-amino-1-methyl-1H-imidazo[4,5-b]pyridin-6-yl)phenol: ESR1, NCOA2
HYDROXY(OXO)(3-{[(2Z)-4-[3-(1H-1,2,4-TRIAZOL-1-YLMETHYL)PHENYL]PYRIMIDIN-2(5H)-YLIDENE]AMINO}PHENYL)AMMONIUM: CCNA2
3-[(9H-fluoren-9-ylideneamino)oxy]propanoic acid: TTR
4'-[(1R)-1-amino-2-(2,5-difluorophenyl)ethyl]biphenyl-3-carboxamide: DPP4
N,N'-DIMETHYL-N-(ACETYL)-N'-(7-NITROBENZ-2-OXA-1,3-DIAZOL-4-YL)ETHYLENEDIAMINE: HRAS
(E)-[4-(3,5-difluorophenyl)-3H-pyrrolo[2,3-b]pyridin-3-ylidene](3-methoxyphenyl)methanol: FGFR1
